Organism: Canis lupus familiaris
Source: Gene Ontology annotations
Aspect: biological process
Evidence codes: IEA electronic annotation; ISS sequence or structural similarity

Genes annotated directly (2):
- PLK1 (polo like kinase 1): involved in, IEA
- RHOA (ras homolog family member A): involved in, ISS

GO term: mitotic cleavage furrow formation
Any cleavage furrow formation that is involved in mitotic cell cycle.
Identifier: GO:1903673
Parent terms: is a cleavage furrow formation; is a mitotic cytokinetic process
